# NR2C2 (nuclear receptor subfamily 2 group C member 2)

Organism: Homo sapiens
Source: ChEA3 tissue library, adipose
Content: genes co-expressed with the factor in samples of this tissue

Co-expressed genes (300):
MYSM1, DDX17, ZNF621, DENND11, BICRAL, NSD3, ZNF655, ITSN2, OGT, ZNF33A, NKTR, ZNF507, N4BP2L2, CNTRL, TNRC6A, KDM7A, ZNF736, TACC1, ZC3H11A, SH3D19, ARHGAP21, SCAF11, TASOR, OGA, ELK4,
ZKSCAN8, STARD9, ZFC3H1, DMTF1, PCF11, SYNJ1, ZDHHC21, PIKFYVE, SP1, ALPK1, ATG2B, DGKE, AKAP11, TRMT10B, XRN1, SMC5, CREBRF, CCDC186, ZBTB44, MED13L, KDM3A, CELF2, ZNF704, WDFY2, TEAD1,
SETD7, DICER1, LRCH1, SMARCA2, KLF3, EPB41L2, KDM3B, FOXJ3, POGZ, KLHL3, GIT2, SASH1, CLASP2, ESYT2, ABLIM1, SENP6, SENP7, MDM4, LYST, SLK, SECISBP2, NCBP3, CFLAR, INPP4A, MRTFB,
TENM1, ALG13, MON2, FIGN, AFF1, RNPC3, ATF7IP, ANGEL2, TCF4, KRIT1, KANSL1L, BLTP1, CNOT6L, COL25A1, BCLAF1, PREX2, PELI2, DPP8, AGO4, FRYL, PIAS1, MARF1, DDR2, ZNF292, DOCK9,
YTHDC2, CCNT2, TCERG1, BRWD3, SPAG9, RELCH, ZNF514, CEP68, ELF2, DGKH, PPP4R1L, B4GALNT2, ZMYM6, MKLN1, ABCA5, LARP4B, ZNF224, RBM26, SGK3, ZNF160, DNM3, SMAD4, RNF38, SAMD8, CEP162,
RBBP6, CEP135, REV1, BMPR2, CEP126, ARID4A, PCM1, LIFR, IL16, MAP3K2, DOCK4, KLF8, CNTNAP3B, PLEKHH2, ZNF587, NCOA1, PROX2, PTPRB, SNX1, BRAF, ZNF326, ZNF84, UACA, CAPS2, SFPQ,
PPP1R12B, LAMA3, INO80D, TARBP1, ABCA9, ZMAT1, SF3B1, ARHGAP29, TPR, ZNF107, KANSL3, GPRASP1, WNK1, SHROOM4, ZNF441, RIF1, CEP95, MARCHF6, PNISR, CTD-2245F17.3, TEP1, ABCA10, MGAT4A, BTAF1, DOCK1,
MCC, ZNF662, THUMPD1, ZNF280D, AHCTF1, GOLGB1, GPATCH8, PRP4K, MBTD1, DNAAF9, NPHP3, TRIM33, CDS2, UBR5, ZNF431, CD2AP, LRRC8C, LUC7L2, RABGAP1L, AFDN, POU2F1, ZSCAN30, SPTLC2, APBB2, NBPF19,
RBMS2, SMG1, BCL2, DDI2, FNBP4, MYO5C, ZFP14, NPIPB4, PHC3, EFCAB14, RCOR3, MASP2, RGL4, NR3C2, ICE1, LATS1, BAZ2A, DIAPH2, TANC1, CCDC14, GOLGA4, EPS15, GPR155, HYCC2, RMND5A,
WSB1, AC013461.1, ITGA1, SESTD1, EEF2K, CH17-472G23.4, RBSN, UBN2, SNRNP200, GHR, ZNF721, PKN2, DDHD1, ZNF366, PPP1R9A, USP13, RNF180, CRYBG3, DOCK8, HP1BP3, ZNF532, GVINP1, HECA, STRN, IQGAP1,
HIPK3, MCTP1, MLLT10, CTNND1, KIDINS220, RESF1, MAML2, AGTPBP1, KTN1, FAM13B, RALGAPA2, PER3, CCDC39, SYNRG, SHE, ARHGEF6, ABCA8, RALGAPB, SETX, WWP1, FRY, RBM25, PLCB1, ATP8A1, YTHDC1,
GON4L, NBPF10, PIK3C2A, KLHL24, ZBTB34, ALG10B, PTPN11, RBM5, CEP57, CNTNAP3, FLT1, NCOA7, TUT4, GATAD1, SPATA13, FAM13A, PJA2, TMTC1, GAB1, RSF1, USP34, AC024560.3, FNIP2, DPY19L2P1, RRN3P1
